# vestibular schwannomatosis

Organism: Rattus norvegicus
Source: Rat Genome Database disease ontology annotations
Evidence codes: ISO sequence orthology; ISS sequence or structural similarity

A schwannomatosis characterized by bilateral vestibular schwannomas or a combination of unilateral vestibular schwannomas, non-vestibular schwannomas, meningiomas, ependymomas, and specific eye abnormalities that has material basis in heterozygous mutation in the NF2 gene on chromosome 22q12.2. Eye abnormalities include juvenile subcapsular or cortical cataract, epiretinal membrane in a person less than 40 years old, and retinal hamartoma. This disease has been revised by international consensus. It was previously referred to as neurofibromatosis 2.

Genes annotated directly (3):
- Smarcb1 (SWI/SNF related BAF chromatin remodeling complex subunit B1): ISO PMID:28365909
- Nf2 (NF2, moesin-ezrin-radixin like (MERLIN) tumor suppressor): ISO from OMIM; ISO from ClinVar PMID:10220142; ISO from CTD PMID:12136076; 3 more
- Vegfa (vascular endothelial growth factor A): ISO PMID:19587327; ISO PMID:20406973

Identifier: DOID:0111252
Synonyms: ACN; acoustic neurofibromatosis; BANF; Bilateral Acoustic Neurinoma; bilateral acoustic neurinomas; bilateral acoustic neurofibromatoses
Parent terms: is a acoustic neuroma; is a schwannomatosis
